PMC9473489-CTM2-12-e990-s010.xlsx-five UP DEGs list-Unnamed 11
Homo sapiens, Enrichr library Rummagene signatures

Study: PMC9473489
Set type: gene sets mined from supplementary tables of open-access papers
Resource: https://rummagene.com/

Labelled up (21):
VDAC1 ACTR6 IMMP2L HOPX GDI2 ALG5 ZNF420 NAT2 TGFBR3 ZFAND1 PPT1 RAD54B EPRS1 SCFD2 CCT8 EIF3E ABRAXAS1 NAT1 SNX2 RSL24D1 DBI
